Organism: Homo sapiens
Source: Harmonizome dataset GWASdb SNP-Phenotype Associations
Set type: phenotype
Association: gene-phenotype associations by manual GWAS curation
Measurement: genetic association by data aggregation from genome-wide association and other genetic association studies

Genes (1636):
MYRF, PBRM1, TLL1, C1QTNF7, ANO2, SGCZ, TMEM132D, PKP1, PEPD, SDK2, CALCOCO1, PRDM11, PAPLN, CYRIB, UST, PDE10A, GAREM1, ARHGAP22, GRM7, FBXL18, GABBR2, ZMAT3, SLC4A5, RBFOX1, KCNIP4,
NUGGC, SELPLG, NDRG1, IFNLR1, CHODL, LARGE1, APOO, TNFRSF21, ATXN1, PRKCA, GRID1, CTNNA2, UBIAD1, TLR1, LSMEM1, ERCC4, MFHAS1, SLC6A1, TOX2, NOAZFP, RIT1, PPM1K, SMARCA2, NBAS, CC2D2A,
GRID2, DLGAP1, LOC100506974, ZBTB16, TARS2, PRDM16, KPNA4, FHIT, CORO2A, ITIH3, MAP3K15, GRIP1, PIEZO2, ASIC2, STON2, CCDC184, MDGA1, NTN4, TMEM132B, FZD2, LRP1B, TBC1D2, C1GALT1, PLB1, CYP39A1,
AMPH, PRKN, JAGN1, NWD2, RBM23, JPH2, NXPH1, DDX4, SACK1F, PPP3CA, ALK, ANOS1, FGF12, FCRL1, SLC35F3, RSRC1, ARHGEF26-AS1, ANK3, ACVR2A, RFC5, FLJ16171, WWTR1, LOC339298, SUPT16H, DTNA,
MAN2A1, SERPINB6, PRKD3, ZFYVE26, PDZRN4, ARSB, ARHGAP21, PREP, IMMP2L, JAG1, PTRH2, CNTN4, RHEB, CRIM1, GPC6, PLCXD2, SYNE1, LOC339862, CACNA1C, ZHX3, UBE2Z, PLCG1, PIEZO1, MCM3AP, TRIM26,
LINC03033, FRMD4A, HERC6, PAX6-AS1, PDE4D, ITIH1, LMAN2L, FHIP1A, FADS1, CCDC141, SRGAP3, NT5DC1, ZNF12, COG2, NEK4, CTNNA3, GLT8D1, GNL3, GRIA3, AKR1C3, SPCS1, PPARGC1A, HYCC1, CYP2C9, ZMYND8,
CNTN3, CTDP1, CSMD1, RECQL, TOP6BL, CCSER1, RGS7, CACNB2, KCND3, DGKH, TMEM138, CYB561A3, PIP4K2A, ENPEP, MACROD2, CRYBG1, TENM4, ABI3BP, LOC643542, CNTNAP2, ATP6V1B2, PCLO, MYO10, SLC4A4, TRANK1,
MUC22, LINC00578, DMD, AUTS2, NFIA, ZNF804A, GRIK1, MIR137HG, GRIK2, ARFGEF3, GFRA1, ST3GAL1, ENOX1, MAGI2, GDA, ADAM19, LINC02694, PHF7, PRKCE, HECTD4, ITPR2, CSGALNACT1, PDE3A, RORA, SLC35F4,
TCF4, CUX1, NPAS3, AOX2P, USH2A, NGF, RYR3, NKAIN2, CDH13, PPP2R2B, SDK1, DOCK6, GABRB1, AGBL1, SPTLC1, RBMS3, NTRK3, LPP, SLC9A9, CACNA1D, CGNL1, HDAC9, ANKRD27, MAPK10, SACS,
ATRNL1, RGS17, MACROD1, RASIP1, CDH4, GRIN2A, IL11, SHLD1, MAD1L1, ESRRG, SLC25A21, DSCAM, UOX, DLG2, RFTN1, ANKS1B, LOC401324, MYO18B, GRM8, PCBP3, FHOD3, NALF1, DYSF, FRAS1, TMEM108,
KCNQ3, KIAA1217, PTPRD, CATSPERB, MSRA, RASA3, CNTN5, IRAG1, VGLL4, ASTN2, COL13A1, DENND5B, ARL15, NTM, UNC13C, ABLIM1, PRICKLE1, CNTNAP5, DAB1, CHST11, WWOX, NCAN, CNNM2, DOCK2, TTC7A,
ZDHHC14, ANKFN1, NREP, CELF4, CAMK1D, ADAMTS17, NEURL1, COL11A1, KANK1, CMIP, BBS4, SLC35D4, HS3ST4, GMDS, ANO6, ABTB3, ATP8B4, AGBL4, PID1, MICU3, PRKCH, FNDC3B, SERPINB11, PTPRT, KCNMA1,
CDH23, CYP3A43, SLIT3, TC2N, TBXAS1, SDCCAG8, PRKG1, PDE7B, TIAM2, MAGI1, CAMTA1, FGF14, FSTL5, FAM110C, NAV2, SH3PXD2A, TIAM1, PDE1C, NR5A2, LATS2, ITIH4, VAV3, TMEM131L, SYN3, RYR2,
IGSF21, NRXN3, POLR1H, DNAH5, LIMCH1, SLIT2, SEMA5A, SEMA3D, PLEKHA7, PALB2, TSNARE1, ZFHX3, DCBLD1, ADAMTSL1, FOXP1, TARBP1, GNAQ, FRMD6, ADAMTS19, TRHR, TNFAIP8, AS3MT, NT5C2, DIP2C, KCND2,
TENM2, MRM2, PDE11A, CADPS, SLC39A11, TVP23A, BMP5, LSAMP, NFIB, ROBO2, CDKN2B-AS1, BTN3A2, CACNA1S, STAB1, GLIS3, ANKS1A, SP2, DNAH17, CMTM6, BICC1, LHFPL2, ADAMTSL3, ANO4, USP34, ADAM12,
HHAT, SLC24A2, CRYL1, INTS7, FBLN1, MYO5B, STX8, MGAT5B, RELN, HS6ST3, LOC285819, CDH12, CAMK2D, CLYBL, BTN2A1, ELP1, MTUS1, PARD3B, NLRP5, COL26A1, EPB41L3, GUCY1A2, ESRRB, BACH2, LOC100507195,
PKP4, SCD5, ADARB2, KCNJ6, GLT1D1, GABRR3, SH3GLB1, SHISA9, OR51B5, SGPP2, PSD3, MOXD1, SKAP1, SHISA6, SMOC2, SYNPO2, MYSM1, OPCML, KLHL32, BABAM2, SNX4, KIF13A, ADAMTS16, RAI14, GALNT17,
CDK10, PDGFC, PLVAP, MBP, COL23A1, LAMA3, CADM2, ARNT2, VWA8, MARCHF1, THRB, PLCB1, ADCY10, EGFR, SORBS2, KC6, MCTP1, PRSS35, KIF16B, FOXN3, CERS6, STIMATE-MUSTN1, GABRG3, OTX2-AS1, FAM135B,
KLF12, FADS2, AGAP1, FAM114A1, DPY19L3, STEAP3, CHRNA4, KCNAB1, CACNA1A, RPRD2, MUCL3, WDFY4, NSMCE2, ZNF385B, VCAM1, TRPM3, ITGA11, HIVEP2, FRMD4B, RXRG, FYCO1, NEK7, REV1, MAML2, PHF8,
EIF5B, DNM3, COLEC12, MGAT4A, NALCN, SACM1L, RERE, DOK5, NCALD, LDLRAD4, LOC100507564, BRD2, PALS2, TSPAN8, TXNDC9, KIF1A, B3GALT5, LAMP3, NCKAP5, NUMB, RREB1, SPARC, SP4, DIPK1A, TRAIP,
EEFSEC, LRRTM4, PGPEP1, CTSF, BPI, CAMKMT, CDC25B, TMEM132C, CACNB3, KCNMB2, GNAI3, TLE4, DMTF1, GMPR, SAA2, RTN1, ELOVL2, GOLGA3, TMEM243, WDR54, RGL1, PLEK2, FAM151B, PDLIM3, NFKBIL1,
LOC100287329, SETBP1, ZNF490, HNRNPC, KIF21B, RFX2, CMTM8, GRIK5, ATP8B3, SGO1, TDRD9, OXTR, TMEM245, EFNA5, PRKAG2, DPP10, SHC4, GPM6A, ZFYVE16, LMBR1L, MTMR6, HRH4, BPIFB6, RAB3IL1, TMCC3,
IFT88, GARNL3, NLRC5, PAQR5, ABCD1, FOXO6, EIF3F, SLC27A1, DCDC2, CCBE1, CRACDL, EGFLAM, CRTC3, MKLN1, GPHN, VAT1L, SORBS1, CDKN1A, IFRD1, KIF26B, LINC00113, SEL1L2, PTPRG, RPL5, OPA3,
VPS13C, ACSS3, MEIS2, DMRT1, BRWD1, PRSS3, KIAA1549L, CACNA2D3, KCNH5, FAF1, POLR1D, MYOM3, SMARCAD1, COL4A2, SEMA3A, MRTFA, NFIX, COL22A1, TMCC1, ATP8A2, CTSH, FSTL4, FHIP1B, RASSF4, ABCA1,
FRMD3, RSU1, DMRT2, ZCCHC14, DVL3, BASP1-AS1, ZMIZ1, CACNA2D1, SNORC, KAT2B, ADAMTS14, ENTREP1, TMEM63C, KMT2A, TTC39B, CELF5, ZZEF1, DLC1, ZNF385D, KIF5B, HECW2, ABCB4, CNTN6, RALBP1, TACC1,
RGS6, MAP7, CDH8, LINC00240, MARCHF5, CRYBB1, C15orf32, COL28A1, PARP15, SIAE, ERC2, ATXN7L2, ADAMTS6, PKNOX1, SVEP1, TVP23C, ADCY3, NCOA5, SLC7A10, CREG1, FGD2, MCTP2, INPP4A, GARRE1, PRPF3,
CTNND2, BCAS1, MCC, SNX8, TTL, ZNF805, LY86, RNPEPL1, CLEC17A, KDM4C, CAPN13, PRR11, WDR37, EML6, EDARADD, SETD4, LINC02906, WDR7, COMMD10, HDAC4, AK8, KCTD2, FAT4, MYOM2, TRPS1,
WSCD2, PTPRN2, CRLF1, ETV5, LY6G6D, TCF7L1, TNS3, RGS5, SPACA6, ATL2, PTBP2, LINC00558, KCNS1, MBOAT1, MYRIP, SNTB1, NOL4, WHRN, CNTN1, NEBL, LRRC7, EXOC6, VRK2, RSPO3, DDX50,
PROM1, FANCL, C3orf70, TRDN, RIN3, SEZ6L, MYO16, PRKAG1, ANKDD1B, SNAP91, WWC3, WIPF1, DDN, LOC100133207, ADRA1A, JPH3, MTRF1L, CCR9, POC5, NCAM2, FUT9, BCAP31, MMP20, SYCE1, VIPR1,
ITGBL1, CACNA2D4, CYFIP2, ANPEP, ZFPM2, KLHL29, OTUB1, GABRG1, CCDC6, MPO, UGT2A1, ZMAT4, QSOX1, PTPRR, BAALC, SORCS2, LNX2, POU2F3, FBLN2, TRPC6, ADRA1B, SLC13A3, ADGRL3, DDX21, STK4,
GOPC, ANK2, COX8A, INIP, RBM20, EXOC4, SBF2, NCR2, COL2A1, LINC00687, RUNX1, DENND1A, FOCAD, ANXA10, BTRC, CENPO, ZNF664-FAM101A, SPRED2, ATP6V1G2-DDX39B, ATP6V1G2, C8A, SLC28A3, PLCG2, SERPINB13, ECE1,
STX18, ITPRIP, MYO5A, TEX35, RADIL, EPB41L4B, TOM1L1, GAS7, HERPUD2, PPFIA2, UGT2B4, PRRC2A, TRAM2, CARD18, CCDC148, PRKAB1, MROH2B, NAA40, FTO, GRAP2, CLLU1, SHROOM3, JAZF1, SEMA4A, DNAAF9,
ARHGEF10, SFI1, SDC2, ARAP3, MC1R, SEMA6A, PPM1H, FRY, DLX6-AS1, MGMT, ATXN7, ZNF716, SLC67A2, TRPC7, VAV1, DGKI, SPON1, WWC1, ROR1, LOC100505920, GABARAPL1, MYOF, PDXDC1, FRRS1L, SLC1A2,
CLSPN, ZNF626, LDLRAD3, WRN, TMEM233, MLIP, VPS54, TCERG1L, SLC24A3, CUL5, ENTPD5, TPO, CCNH, ADAMTS15, SERPINB4, ERO1B, WBP2NL, KIFBP, VTI1A, SEPTIN3, SCARA5, PAQR8, WDR4, IRF2, GABRR2,
MARK2, PDZD8, SATB1, GRM1, MIR100HG, PDE4B, DCLK1, GRB14, DRAM2, LINC01621, ZCCHC7, BCL2A1, KYNU, MYL2, HTR7, ZC3H18, LPO, TMPRSS4, PRKCQ, WWC2, NEFM, HOMER1, FANK1, LOC100132330, SLC28A1,
GRHL2, SNX13, NID1, DNAH9, EPHB1, COP1, SH2B2, LOC283194, ITPR1, TBC1D15, IMPG1, ZNF333, BTBD16, STMN4, ATP10A, N4BP2, LRRIQ1, MYL1, BTAF1, IFT122, MICU2, HK1, CMYA5, MAPK4, NLGN4X,
PRIM2, NAV3, NAGA, NOS1AP, PDK4, MEGF11, ANKLE2, LOC100505853, FAM222A, SMAD5, OTC, SPATA8, THTPA, WDFY3-AS2, MPZL2, COL19A1, PABPC4L, KIF5A, PPFIBP2, FUT4, PPA2, PKIA, APP, TBCD, MGAT5,
SYNPR, ST18, PDZD2, SAMD7, SCD, EIF4E3, DUOX1, CHD3, PDE4C, PEX5L, EYA4, CLIP4, FHOD1, TXNRD3, GUCY1B2, IGF1, TBK1, RANBP3, MED26, BIVM, PTK2B, PLEKHD1, PCMTD2, ZGRF1, CARS2,
SLC3A1, SCN8A, LRP8, APBB2, DNM1L, SLC39A9, LTAP1, RIMBP2, SNX30, UBAP2L, GSTZ1, FER, NAALADL2, SLC12A8, PALLD, NRG3, MCCD1, SPTBN1, CYP19A1, MYH16, CFAP299, TMEM268, ADNP2, PLA2G4C, STK32B,
GZMK, INSIG2, BCL11A, HNRNPLL, MGAM, FRMPD4, UNC80, PCIF1, GUCY1B1, FMNL2, CLMN, PTER, LOC100288974, REEP1, MOB3B, IRAK2, ATP6V0A4, MAST4, CDS2, TTLL6, PTCHD1, HACD2, KIRREL3, MPRIP, SUN5,
C3, BANF2, CYP2E1, ABHD16A, GALNT14, SORL1, MARCHF10, LY75, DGKB, PPP2R2A, WIPI2, CDC20B, BIVM-ERCC5, PCOLCE2, CWF19L1, MYH11, DCC, SCUBE1, TMEM51, ACTR3B, PCDH15, PIGT, TSPAN18, TLX1NB, YIPF7,
ZNF195, FAM13A, SLAIN1, COL24A1, GPR158, KCNG4, KIAA1671, ADPGK, SV2B, ZC3H6, IGSF5, NSMCE1, DDX60L, TRIM9, TCTN3, GLI2, GPRIN3, XKR4, SLC14A2, FBXL17, APOOL, PIWIL4, LMNTD1, MAGEL2, DECR1,
ABTB2, MAMDC2, GTF2A1, KDM5B, UGT2A3, DSCAML1, CDK14, MTR, RAPGEF4, C1S, PTPRU, CRLS1, PMFBP1, MAGOH, SMYD3, ZFYVE28, ADAMTS2, DDX27, FBP1, SDHAF3, SLC47A2, ALDH18A1, STARD13, PSMB9, RGS3,
MROH2A, PSAT1, FIG4, CCNJL, CLDN10, LOC100129027, SASH1, KLF7, GUCY2GP, ZNFX1, SH3KBP1, CDKAL1, COX20, SIL1, GREM2, HIVEP3, MEP1B, NRXN1, LARS1, ADGRD2, SLC38A10, PPFIBP1, PES1, RNASET2, VPS13A,
DTHD1, SLC35A5, FER1L6, CTIF, IQCN, AKAP1, NAT1, KCNH1, RNF144B, RRP1, ATP5PD, LMO3, GIGYF1, GOT1, DAPK1, SPP2, LRFN5, SUPV3L1, NRIP1, ACSL1, KIAA0040, ADCY9, TNR, TSHR, PSMD14,
TAB2, EIF2S1, EFHC1, FAM107B, RERG, SSBP3, DPYD, NIBAN1, KDM3B, MAPKAP1, TPRG1, EDNRB, KYAT3, CDC42BPB, SIRT3, RALGPS1, PLD1, ERMAP, SHOC1, CDO1, CFAP92, CCDC25, SMIM21, XDH, DIS3L2,
TF, MRAP2, CNGA3, ATP4B, PCDHGA2, CLEC4M, LHFPL3, PREX2, ISM1, ZCCHC2, CPED1, FAM81A, KDM1B, POLR1HASP, SLC38A1, NUBPL, EIF2B5, TWF1, GATA2, SSPOP, LOXL2, OR4K13, TRPV2, WASL, LOC646736,
DOK6, KIF26A, PC, RPRD1B, AKAP13, SLC35E1, HPGDS, LARS2, TTYH2, JAZF1-AS1, OLA1, GALNT10, PTGIS, CARTPT, BBS7, PACRG, EEA1, PDGFB, LONRF1, TTLL9, MEST, PTPRM, CPXM2, LRRC4C, ZNF37A,
CGGBP1, RASD2, OR52E2, RIPK2, KDR, RAB3C, FRMPD1, PLSCR4, CCDC85A, PKNOX2, PCP4, IGFN1, CNIH3, CERCAM, CTR9, ABR, NR3C2, PAX5, CHST3, NTRK2, EEPD1, FAM171A1, SYT2, LTBP2, ATP11A,
TMEM156, QKI, SATB2, LOC100506082, IARS2, ZFAT, SAMD5, SLC22A15, SERINC5, B3GAT2, SMARCD2, RBFOX3, CHL1, LHPP, MEGF6, EXO1, OVCH1, SCLY, ENTPD6, MAOB, SULF2, ENPP6, SLC37A1, BAZ1A, XRCC4,
EYA1, FFAR4, INTS9, FLJ40288, OR8A1, FASTKD2, WDR11, CETP, MALRD1, CXCR1, PHACTR2, MIPOL1, HPN, TEAD1, LOC100506457, ZKSCAN4, ENTREP2, PIAS1, OSBPL11, FAM163A, KDM4B, TMEM273, TNFRSF10D, POU6F2, LPCAT1,
TNFSF11, PREPL, UNC13A, PROX1-AS1, VAMP4, CD109, ZNF638, CD93, HLA-DQA1, SORCS1, CDHR3, GALNT18, PRKCZ, ACAD10, ANKS6, LCP1, MSRB3, TFB1M, ROBO1, LOC100505938, PURG, PLA2R1, TCN2, GSDMC, SLFN13,
WASF3, LOC100506985, PPEF2, CTNNAL1, ADGRG5, SPATA17, ZC3H12C, ZC3H12D, WASHC4, CWC27, AKAP3, FAM124A, PRSS16, MND1, RHO, NT5C1A, FLJ32955, TRIM2, GALNTL6, ARMH4, ZFHX2, DNER, LOC284837, TNC, RIN2,
NADK2, ZNF532, BFSP2, SLC5A1, TMEM267, LGSN, SYK, VPS13D, OR52B6, QPCT, SMAD5-AS1, THAP8, NEIL3, H1-8, GUCA1C, EFCC1, RAB38, CRPPA, CFAP69, SMG1, VWC2, PLXDC2, LAMA2, DPYSL3, AOAH,
TPM3, ZNF282, SPOCK1, FAM178B, HECW1, PDSS2, GLCCI1, FOXK1, ITGA2, DLGAP3, VAV2, ITGB6, HK2, TTC21B, ZNF85, NIPAL3, MPV17L2, RAP1B, DFFB, OR9Q1, LINC00619, CD226, SAXO2, CNDP2, MAP2K4,
GAP43, QTMAN, LGR6, ANKRD11, AGAP11, CPSF2, KCNE1, FBLN5, PGAP2, LOC100506944, COL4A1, RTCA, PPM1F, AP1G2, TMEM106C, FLRT2, SGMS1, PINX1, TRIM8, GABRB2, DHX33, CA10, PRDM5, SHISAL2B, TMEFF2,
DVL2, MIR99AHG, SESN3, ATG3, TRPC5, QPCTL, SCAMP1, JADE2, PLA2G4A, RBSN, AFM, INPP4B, SYT9, PHF1, MCPH1, EHD2, EPYC, FARP1, CFTR, PDRG1, SLC4A11, DERL2, MTMR4, PPP1R21, MYT1,
FLJ21408, SREK1IP1, MYLK, EIF4G2, GOT2, LINC00583, EPHX2, LOC388210, HSF5, IQGAP2, TPRG1L, FMN1, NKAIN3, ULK4, BECN1, HMCN1, BMS1, LOC100506532, ZNF365, CTU2, PXDNL, AMIGO2, CPT1A, PLEKHG3, CALCR,
RCAN3, REST, KCNK10, SGIP1, CHFR, SIM2, SOHLH2, RNLS, BSN, IL17B, GATA4, MASP1, SYNGAP1, BTN2A2, BFSP1, ZC3HAV1, TAOK2, HPS1, VEPH1, VWA5B1, NXN, GBP4, RLIG1, ZNF804B, MYOM1,
SIPA1L1, NLRP8, AKAP6, EXTL2, FAM171B, CCDC102B, ERG, SNHG29, MINDY3, KIFC1, SYNE3, L3MBTL4, TTC8, PAIP2B, RSPO4, RNF7, ZNF749, CPEB2, PLD5, LOC440040, CCDC82, SH3GL2, LINC01559, SCAF4, ADGRB3,
DENND2B, CPN1, PRPF40A, FPR3, PRRC2B, SSTR2, SLC25A46, RNF152, ARFGAP2, THY1, AFG2A, LRRN2, LINC00473, PLCH1, GNA14, CHRNB3, PTPRB, PHLDB2, ELAC2, ZSCAN12, KLHL41, SLC6A6, BCR, DPH5, FCER2,
SLC5A8, HEATR1, GNPTAB, TACC3, SLBP, HNRNPM, PNPLA1, CAGE1, MIS12, SPATA6, ABCC1, STK33, IZUMO1, EXT1, PTPRK, ZNF618, AKAIN1, DNM1, BBS5, CDIN1, TMEM117, MIR9-2HG, FPGT-TNNI3K, NBEA, FUT2,
CRADD, FGD5, MEX3A, ATP2B1, SRBD1, SUZ12P1, RASGRP1, TGFA, MYO3B, SRRM4, ODAM, UBE2D4, FBXO30, TM9SF2, WDR72, PDGFRL, PRR15L, GHR, RBM33, EPHB6, IKZF2, BCAT1, LOC284009, PNKD, CALN1,
DOP1A, PIGF, SLC25A17, CRLF3, TRHDE, ST3GAL3, VDAC1, ALDOA, TMEM129, UNC13B, ALB, MBD4, MAML3, CHRM5, BOD1L1, LINC00299, KCNK1, BICD1, CHPT1, NRG1, FLJ45872, HMGCLL1, MGLL, TMED7, EML5,
PCSK5, DOC2A, LOC440600, MANBA, PTPRF, TTC12, ITPA, FMOD, METTL16, ACADL, NCSTN, INKA2, ACOXL, GRM3, GMEB2, ATXN7L1, LINC01554, CSN3, PRDM14, GATA3, PLPP1, AMMECR1L, NPFFR1, SAMD12-AS1, SUMF1,
NRF1, A2ML1, ZBED5, ZNF440, LOC100288336, LZTS2, MSANTD1, CD34, LOC100506289, DLST, ASAP1

Set: abnormal emotion/affect behavior
An abnormality of emotional behaviour. (Human Phenotype Ontology, HP_0100851)
Link: http://jjwanglab.org/gwasdb/gwasdb2/gwasdb2/go_trait/HP:0100851
